Organism: Homo sapiens
Source: GTRD 20.06 (part 3 of 13)
Method: at least one ChIP-seq meta-cluster of the factor in the promoter, -1000 to +100 bp from the transcription start site

Bound genes, continued:
B4GALT3, B4GALT4, B4GALT5, B4GALT6, B4GALT7, B4GAT1, B4GAT1-DT, B9D1, B9D2, BAALC, BABAM1, BABAM2, BACC1, BACE1, BACE1-AS, BACE2, BACH2, BAD, BAG1, BAG2, BAG3, BAG4, BAG5, BAG6, BAHCC1,
BAHD1, BAIAP2, BAIAP2-DT, BAIAP2L1, BAIAP2L2, BAIAP3, BAK1, BALR6, BAMBI, BANCR, BANF1, BANF2, BANK1, BANP, BAP1, BARD1, BARHL1, BARHL2, BARX1, BARX1-DT, BARX2, BASP1, BASP1-AS1, BATF, BATF2,
BATF3, BAX, BAZ1A, BAZ1A-AS1, BAZ1B, BAZ2A, BAZ2B, BAZ2B-AS1, BBC3, BBIP1, BBLN, BBOF1, BBOX1, BBOX1-AS1, BBS1, BBS10, BBS12, BBS2, BBS4, BBS5, BBS7, BBS7-DT, BBS9, BBX, BCAM,
BCAN, BCAN-AS2, BCAP29, BCAP31, BCAR1, BCAR3, BCAR4, BCAS1, BCAS2, BCAS3, BCAS3-AS1, BCAS4, BCAT1, BCAT2, BCCIP, BCDIN3D, BCDIN3D-AS1, BCHE, BCKDHA, BCKDHB, BCKDK, BCL10, BCL11A, BCL11B, BCL2,
BCL2A1, BCL2L1, BCL2L1-AS1, BCL2L10, BCL2L11, BCL2L12, BCL2L13, BCL2L14, BCL2L15, BCL2L2, BCL2L2-PABPN1, BCL3, BCL6, BCL6B, BCL7A, BCL7B, BCL7C, BCL9, BCL9L, BCLAF1, BCO1, BCO2, BCOR, BCORL1, BCR,
BCRP2, BCRP3, BCRP7, BCRP8, BCS1L, BCYRN1, BDH1, BDH2, BDKRB1, BDKRB2, BDNF, BDNF-AS, BDP1, BEAN1, BECN1, BEGAIN, BEND3, BEND3P2, BEND4, BEND5, BEND6, BEND7, BEST1, BEST3, BEST4,
BET1, BET1L, BEX1, BEX2, BEX3, BEX4, BEX5, BFAR, BFSP1, BFSP2, BFSP2-AS1, BGLAP, BGLT3, BHLHA15, BHLHA9, BHLHE22, BHLHE22-AS1, BHLHE23, BHLHE40, BHLHE40-AS1, BHLHE41, BHMT, BHMT2, BICC1, BICD1,
BICD1-AS1, BICD2, BICDL1, BICDL2, BICRA, BICRA-AS2, BICRAL, BID, BIK, BIN1, BIN2, BIN3, BIRC2, BIRC3, BIRC5, BIRC6, BIRC7, BISPR, BIVM, BKGD, BLACAT1, BLACE, BLCAP, BLK, BLM,
BLMH, BLNK, BLOC1S1, BLOC1S2, BLOC1S3, BLOC1S4, BLOC1S5, BLOC1S5-TXNDC5, BLOC1S6, BLTP1, BLTP2, BLTP3A, BLTP3B, BLTP3B-DT, BLVRA, BLVRB, BLZF1, BMAL1, BMAL2, BMERB1, BMF, BMI1, BMP1, BMP2, BMP2K,
BMP2K-DT, BMP3, BMP4, BMP5, BMP6, BMP7, BMP8A, BMP8B, BMPER, BMPR1A, BMPR1AP1, BMPR1B, BMPR2, BMS1, BMS1P1, BMS1P4, BMS1P4-AGAP5, BMX, BNC1, BNC2, BNC2-AS1, BNIP1, BNIP2, BNIP3, BNIP3L,
BNIP3P1, BNIP3P11, BNIP3P16, BNIP3P20, BNIP3P25, BNIP3P34, BNIP3P39, BNIP3P40, BNIP3P42, BNIP3P8, BNIP5, BNIPL, BOC, BOD1, BOD1L1, BOK, BOLA1, BOLA3, BOLA3-DT, BOLL, BOP1, BORA, BORCS5, BORCS6, BORCS7,
BORCS8, BPGM, BPHL, BPI, BPIFA4P, BPIFB1, BPIFB2, BPIFB4, BPIFC, BPNT1, BPNT2, BPTF, BRAF, BRAP, BRAT1, BRCA1, BRCA2, BRCC3, BRCC3P1, BRD1, BRD10, BRD2, BRD3, BRD3OS, BRD4,
BRD7, BRD7P2, BRD7P7, BRD8, BRD9, BRD9P1, BRD9P2, BRDT, BRF1, BRF2, BRI3, BRI3BP, BRI3BPP1, BRICD5, BRINP1, BRINP2, BRINP3, BRINP3-DT, BRIP1, BRIX1, BRK1, BRME1, BRMS1, BRMS1L, BROX,
BRPF1, BRPF3, BRSK1, BRSK2, BRWD1, BRWD3, BSCL2, BSDC1, BSG, BSN, BSN-DT, BSPRY, BST1, BST2, BSX, BTAF1, BTBD1, BTBD10, BTBD10P1, BTBD16, BTBD17, BTBD18, BTBD19, BTBD2, BTBD3,
BTBD3-AS1, BTBD6, BTBD7, BTBD8, BTBD9, BTC, BTD, BTF3, BTF3L4, BTF3P14, BTF3P6, BTG1, BTG2, BTG2-DT, BTG3, BTG3-AS1, BTG4, BTK, BTLA, BTN1A1, BTN2A1, BTN2A2, BTN2A3P, BTN3A1, BTN3A2,
BTN3A3, BTNL12P, BTNL8, BTNL9, BTRC, BUB1, BUB1B, BUB3, BUD13, BUD13-DT, BUD23, BUD31, BX072579.2, BX119904.2, BX255923.1, BX255925.1, BX284668.6, BX322234.2, BX323046.1, BX324167.2, BX470209.1, BX470209.2, BX539320.1, BX640515.1, BX649601.1,
BYSL, BZW1, BZW1-AS1, BZW2, C10orf105, C10orf120, C10orf143, C10orf53, C10orf55, C10orf62, C10orf67, C10orf67-AS1, C10orf71, C10orf88, C10orf88B, C10orf90, C10orf95, C10orf95-AS1, C11orf21, C11orf24, C11orf40, C11orf42, C11orf52, C11orf58, C11orf65,
C11orf68, C11orf71, C11orf86, C11orf91, C11orf96, C11orf97, C11orf98, C12orf42, C12orf42-AS1, C12orf43, C12orf56, C12orf57, C12orf60, C12orf75, C12orf75-AS1, C12orf76, C13orf46, C14orf119, C14orf132, C14orf180, C14orf39, C14orf93, C15orf32, C15orf40, C15orf61,
C15orf62, C16orf46, C16orf46-AS1, C16orf54, C16orf82, C16orf86, C16orf89, C16orf95, C16orf95-DT, C16orf96, C17orf100, C17orf107, C17orf113, C17orf114, C17orf58, C17orf67, C17orf75, C18orf32, C18orf54, C18orf63, C19orf12, C19orf25, C19orf33, C19orf38, C19orf44,
C19orf47, C19orf48P, C19orf53, C19orf67, C19orf73, C19orf81, C19orf84, C19orf85, C1D, C1GALT1, C1GALT1C1, C1GALT1C1L, C1GALT1P3, C1orf105, C1orf116, C1orf122, C1orf141, C1orf159, C1orf162, C1orf167, C1orf167-AS1, C1orf174, C1orf198, C1orf21, C1orf21-DT,
C1orf210, C1orf216, C1orf220, C1orf226, C1orf232, C1orf35, C1orf50, C1orf52, C1orf53, C1orf54, C1orf56, C1orf74, C1orf87, C1orf94, C1QA, C1QB, C1QBP, C1QC, C1QL1, C1QL1P1, C1QL2, C1QL3, C1QL4, C1QTNF1, C1QTNF1-AS1,
C1QTNF12, C1QTNF2, C1QTNF3, C1QTNF4, C1QTNF5, C1QTNF6, C1QTNF7, C1QTNF7-AS1, C1QTNF8, C1QTNF9, C1QTNF9B, C1R, C1RL, C1RL-AS1, C1S, C2, C2-AS1, C20orf141, C20orf144, C20orf203, C20orf204, C20orf96, C21orf58, C21orf91, C22orf15,
C22orf23, C22orf31, C22orf39, C22orf42, C22orf46P, C2CD2, C2CD2L, C2CD3, C2CD4A, C2CD4B, C2CD4C, C2CD4D, C2CD5, C2orf15, C2orf42, C2orf68, C2orf69, C2orf69P4, C2orf72, C2orf76, C2orf78, C2orf80, C2orf92, C3, C3AR1,
C3orf18, C3orf36, C3orf38, C3orf49, C3orf52, C3orf62, C3orf70, C3orf80, C3orf85, C3orf86P, C4BPA, C4BPB, C4orf17, C4orf33, C4orf36, C4orf46, C4orf51, C4orf54, C5, C5AR1, C5AR2, C5orf15, C5orf22, C5orf24, C5orf34,
C5orf46, C5orf47, C5orf52, C5orf58, C5orf63, C6, C6orf118, C6orf120, C6orf132, C6orf136, C6orf141, C6orf15, C6orf163, C6orf47, C6orf52, C6orf58, C6orf62, C6orf89, C7orf25, C7orf33, C7orf57, C7orf78, C8B, C8G, C8orf33,
C8orf34, C8orf34-AS1, C8orf44, C8orf48, C8orf49, C8orf58, C8orf74, C8orf76, C8orf82, C8orf88, C9, C9orf152, C9orf153, C9orf163, C9orf40, C9orf43, C9orf47, C9orf50, C9orf72, C9orf78, C9orf85, CA1, CA10, CA11, CA12,
CA13, CA14, CA15P1, CA2, CA3, CA4, CA5B, CA5BP1, CA7, CA8, CA9, CAAP1, CAB39, CAB39L, CABCOCO1, CABIN1, CABLES1, CABLES2, CABP1, CABP1-DT, CABP2, CABP4, CABP5, CABP7, CABP7-DT,
CABYR, CABYRP1, CACFD1, CACHD1, CACNA1A, CACNA1B, CACNA1B-AS2, CACNA1D, CACNA1E, CACNA1G, CACNA1G-AS1, CACNA1H, CACNA1I, CACNA1S, CACNA2D1, CACNA2D2, CACNA2D3, CACNA2D3-AS1, CACNA2D4, CACNB1, CACNB2, CACNB3, CACNB4, CACNG2, CACNG4,
CACNG5, CACNG6, CACNG7, CACNG8, CACTIN, CACTIN-AS1, CACUL1, CACYBP, CAD, CADM1, CADM1-AS1, CADM2, CADM3, CADM4, CADPS, CADPS2, CAGE1, CALB1, CALB2, CALCA, CALCB, CALCOCO1, CALCOCO2, CALCR, CALCRL,
CALD1, CALHM1, CALHM2, CALHM3, CALHM4, CALHM5, CALHM6, CALM1, CALM2, CALM3, CALML3, CALML4, CALML5, CALML6, CALN1, CALR, CALR3, CALU, CALY, CAMK1, CAMK1D, CAMK1G, CAMK2A, CAMK2B, CAMK2D,
CAMK2G, CAMK2N1, CAMK2N2, CAMK4, CAMKK1, CAMKK2, CAMKMT, CAMKV, CAMLG, CAMP, CAMSAP1, CAMSAP2, CAMSAP3, CAMTA1, CAMTA2, CAND1, CAND2, CANT1, CANX, CAP1, CAP1P2, CAP2, CAPG, CAPN1, CAPN1-AS1,
CAPN10, CAPN10-DT, CAPN12, CAPN13, CAPN14, CAPN15, CAPN2, CAPN3, CAPN5, CAPN7, CAPN8, CAPN9, CAPNS1, CAPNS2, CAPRIN1, CAPRIN2, CAPS, CAPS2, CAPZA1, CAPZA2, CAPZB, CARD10, CARD11, CARD11-AS1, CARD14,
CARD16, CARD19, CARD6, CARD8, CARD8-AS1, CARD9, CARF, CARHSP1, CARHSP1-DT, CARM1, CARMIL1, CARMIL2, CARMIL3, CARNMT1, CARNS1, CARS1, CARS2, CARTPT, CASC11, CASC16, CASC18, CASC2, CASC3, CASC9, CASD1,
CASK, CASKIN1, CASKIN2, CASP1, CASP10, CASP14, CASP2, CASP3, CASP4, CASP4LP, CASP5, CASP6, CASP7, CASP8, CASP8AP2, CASP9, CASQ1, CASR, CASS4, CAST, CASTOR1, CASTOR2, CASTOR3P, CASZ1, CAT,
CATIP, CATIP-AS1, CATSPER1, CATSPER2, CATSPER2P1, CATSPER3, CATSPER4, CATSPERB, CATSPERD, CATSPERE, CATSPERG, CATSPERQ, CATSPERZ, CAV1, CAV2, CAV2-DT, CAVIN1, CAVIN2, CAVIN3, CBARP, CBFA2T2, CBFA2T3, CBFB, CBL, CBLB,
CBLC, CBLL1, CBLL1-AS1, CBLN1, CBLN2, CBLN3, CBR1, CBR3, CBR3-AS1, CBR4, CBX1, CBX2, CBX3, CBX3P2, CBX4, CBX5, CBX6, CBX7, CBX8, CBY1, CBY3, CC2D1A, CC2D1B, CC2D2A, CC2D2B,
CCAR1, CCAR2, CCAT2, CCBE1, CCDC102A, CCDC102B, CCDC106, CCDC107, CCDC110, CCDC112, CCDC116, CCDC117, CCDC12, CCDC120, CCDC121, CCDC122, CCDC124, CCDC125, CCDC126, CCDC127, CCDC13, CCDC13-AS1, CCDC13-AS2, CCDC134, CCDC136,
CCDC137, CCDC137P1, CCDC137P2, CCDC138, CCDC14, CCDC140, CCDC141, CCDC142, CCDC144A, CCDC144CP, CCDC144NL, CCDC146, CCDC146-AS1, CCDC148, CCDC149, CCDC15, CCDC150, CCDC152, CCDC154, CCDC157, CCDC158, CCDC159, CCDC160, CCDC162P, CCDC163,
CCDC166, CCDC167, CCDC169, CCDC169-SOHLH2, CCDC170, CCDC171, CCDC174, CCDC175, CCDC177, CCDC178, CCDC18, CCDC180, CCDC181, CCDC183, CCDC183-AS1, CCDC184, CCDC185, CCDC186, CCDC187, CCDC190, CCDC191, CCDC192, CCDC194, CCDC196, CCDC197,
CCDC198, CCDC22, CCDC24, CCDC25, CCDC27, CCDC28A, CCDC28A-AS1, CCDC28B, CCDC3, CCDC30, CCDC32, CCDC33, CCDC33-AS1, CCDC34, CCDC38, CCDC39-AS1, CCDC40, CCDC42, CCDC43, CCDC47, CCDC50, CCDC51, CCDC57, CCDC59, CCDC6,
CCDC60, CCDC61, CCDC62, CCDC63, CCDC66, CCDC68, CCDC69, CCDC7, CCDC70, CCDC71, CCDC71L, CCDC74A, CCDC74B, CCDC77, CCDC78, CCDC8, CCDC80, CCDC81, CCDC82, CCDC83, CCDC85A, CCDC85B, CCDC85C, CCDC86, CCDC86P2,
CCDC87, CCDC88A, CCDC88B, CCDC88C, CCDC88C-DT, CCDC89, CCDC9, CCDC90B, CCDC91, CCDC92, CCDC92B, CCDC93, CCDC97, CCDC9B, CCER1, CCER2, CCHCR1, CCK, CCKBR, CCL15, CCL17, CCL19, CCL2, CCL20, CCL21,
CCL22, CCL23, CCL24, CCL25, CCL26, CCL27, CCL28, CCL3, CCL3-AS1, CCL3L3, CCL4, CCL4L2, CCL5, CCL5-AS1, CCL7, CCL8, CCM2, CCM2L, CCN1, CCN2, CCN3, CCN4, CCN5, CCN6, CCNA1,
CCNA2, CCNB1, CCNB1IP1, CCNB2, CCNB2P1, CCNB3, CCNC, CCND1, CCND2, CCND2-AS1, CCND3, CCNDBP1, CCNE1, CCNE2, CCNF, CCNG1, CCNG2, CCNH, CCNI, CCNI2, CCNJ, CCNJL, CCNK, CCNL1, CCNL2,
CCNO, CCNO-DT, CCNP, CCNQ, CCNT1, CCNT2, CCNY, CCNYL1, CCNYL2, CCNYL7, CCP110, CCPG1, CCR1, CCR10, CCR2, CCR3, CCR4, CCR5, CCR5AS, CCR6, CCR7, CCR8, CCRL2, CCS, CCSAP,
CCSER1, CCSER2, CCT2, CCT3, CCT4, CCT5, CCT6A, CCT6B, CCT6P1, CCT6P3, CCT7, CCT7P2, CCT8, CCT8P1, CCZ1, CCZ1B, CCZ1P1, CD101, CD101-AS1, CD109, CD109-AS1, CD151, CD163, CD163L1, CD164,
CD164L2, CD180, CD19, CD1B, CD1C, CD1D, CD1E, CD2, CD200, CD200R1, CD200R1L, CD207, CD209, CD22, CD226, CD24, CD244, CD247, CD248, CD27, CD27-AS1, CD274, CD276, CD28, CD2AP,
CD2BP2, CD300A, CD300C, CD300E, CD300LB, CD300LD, CD300LD-AS1, CD300LF, CD300LG, CD302, CD320, CD33, CD34, CD36, CD37, CD3D, CD3E, CD3G, CD4, CD40, CD44, CD44-DT, CD46, CD46P1, CD47,
CD48, CD5, CD52, CD53, CD55, CD58, CD59, CD5L, CD6, CD63, CD63-AS1, CD68, CD69, CD7, CD70, CD72, CD74, CD79A, CD79B, CD80, CD81, CD81-AS1, CD82, CD83, CD83P1,
CD84, CD86, CD8A, CD9, CD93, CD96, CD99, CD99L2, CD99P1, CDA, CDADC1, CDAN1, CDC123, CDC14A, CDC14B, CDC16, CDC20, CDC20-DT, CDC20B, CDC23, CDC25A, CDC25B, CDC25C, CDC26, CDC27,
CDC34, CDC37, CDC37L1, CDC37L1-DT, CDC40, CDC42, CDC42BPA, CDC42BPB, CDC42BPG, CDC42EP1, CDC42EP2, CDC42EP3, CDC42EP4, CDC42EP5, CDC42P1, CDC42SE1, CDC42SE2, CDC45, CDC50A, CDC50B, CDC5L, CDC6, CDC7, CDC73, CDCA2,
CDCA3, CDCA4, CDCA4P1, CDCA4P3, CDCA5, CDCA7, CDCA7L, CDCA8, CDCP1, CDCP2, CDH1, CDH10, CDH11, CDH12, CDH13-AS2, CDH15, CDH16, CDH17, CDH18, CDH2, CDH2-AS1, CDH20, CDH22, CDH23, CDH23-AS1,
CDH24, CDH26, CDH3, CDH3-AS1, CDH4, CDH4-AS1, CDH4-AS2, CDH5, CDH6, CDH7, CDH8, CDH8-AS1, CDH9, CDHR1, CDHR2, CDHR3, CDHR4, CDHR5, CDIN1, CDIP1, CDIPT, CDIPTOSP, CDK1, CDK10, CDK11A,
CDK11B, CDK12, CDK13, CDK14, CDK15, CDK16, CDK17, CDK18, CDK19, CDK2, CDK20, CDK2AP1, CDK2AP2, CDK3, CDK4, CDK5, CDK5P1, CDK5R1, CDK5R2, CDK5RAP1, CDK5RAP2, CDK5RAP3, CDK6, CDK6-AS1, CDK7,
CDK8, CDK9, CDKAL1, CDKL1, CDKL2, CDKL3, CDKL4, CDKL5, CDKN1A, CDKN1B, CDKN1C, CDKN2A, CDKN2AIP, CDKN2B, CDKN2B-AS1, CDKN2C, CDKN2D, CDKN3, CDNF, CDO1, CDON, CDPF1, CDR2, CDR2-DT, CDR2L,
CDRT15P3, CDRT4, CDRT8, CDS1, CDS2, CDSN, CDT1, CDV3, CDX1, CDX2, CDYL, CDYL-AS1, CDYL2, CEACAM1, CEACAM16, CEACAM16-AS1, CEACAM19, CEACAM21, CEACAM22P, CEACAM3, CEACAM4, CEACAM6, CEACAM7, CEACAMP10, CEBPA,
CEBPA-DT, CEBPB, CEBPB-AS1, CEBPD, CEBPE, CEBPG, CEBPZ, CEBPZOS, CECR2, CECR3, CEL, CELA1, CELA2A, CELA2B, CELA3A, CELA3B, CELF1, CELF2, CELF2-AS2, CELF3, CELF4, CELF5, CELF6, CELSR1, CELSR2,
CELSR3, CEMIP, CEMIP2, CEMP1, CENATAC, CEND1, CENPA, CENPB, CENPBD1P, CENPC, CENPE, CENPF, CENPH, CENPI, CENPK, CENPL, CENPM, CENPN, CENPO, CENPP, CENPQ, CENPS, CENPS-CORT, CENPT, CENPU,
CENPV, CENPW, CENPX, CEP104, CEP112, CEP120, CEP126, CEP128, CEP131, CEP135, CEP15, CEP152, CEP162, CEP164, CEP164P1, CEP170, CEP170B, CEP19, CEP192, CEP192P1, CEP20, CEP250, CEP290, CEP295, CEP295NL,
CEP350, CEP41, CEP43, CEP44, CEP55, CEP57, CEP57L1, CEP63, CEP68, CEP70, CEP72, CEP76, CEP78, CEP83, CEP83-DT, CEP85, CEP85L, CEP89, CEP95, CEP97, CEPT1, CER1, CERCAM, CERK, CERKL,
CEROX1, CERS1, CERS2, CERS3, CERS4, CERS5, CERS6, CERS6-AS1, CERT1, CES1, CES2, CES3, CES4A, CES5A, CETN2, CETN3, CETN3-AS1, CFAP100, CFAP100-DT, CFAP107, CFAP119, CFAP126, CFAP141, CFAP144, CFAP144P1,
CFAP157, CFAP161, CFAP184, CFAP20, CFAP206, CFAP20DC, CFAP20DC-AS1, CFAP210, CFAP221, CFAP251, CFAP263, CFAP276, CFAP298, CFAP298-TCP10L, CFAP299, CFAP300, CFAP36, CFAP410, CFAP418, CFAP418-AS1, CFAP43, CFAP44, CFAP45, CFAP46, CFAP47,
CFAP52, CFAP53, CFAP54, CFAP57, CFAP58, CFAP58-DT, CFAP61, CFAP65, CFAP65-AS1, CFAP68, CFAP69, CFAP69P1, CFAP70, CFAP73, CFAP74, CFAP77, CFAP90, CFAP91, CFAP92, CFAP95, CFAP95-DT, CFAP96, CFAP97, CFAP97D1, CFAP97D2,
CFAP99, CFB, CFD, CFDP1, CFH, CFI, CFL1, CFL1P1, CFL1P8, CFL2, CFLAR, CFLAR-AS1, CFP, CFTR, CFTR-AS2, CFTRP2, CFTRP3, CGA, CGAS, CGB1, CGB2, CGB7, CGGBP1, CGN, CGNL1,
CGREF1, CGRRF1, CH25H, CHAC1, CHAC2, CHADL, CHAF1A, CHAF1B, CHAMP1, CHAT, CHCHD1, CHCHD10, CHCHD2, CHCHD2P1, CHCHD3, CHCHD4, CHCHD4P5, CHCHD5, CHCHD6, CHCHD7, CHCT1, CHD1, CHD1L, CHD2, CHD3,
CHD4, CHD5, CHD6, CHD7, CHD8, CHD9, CHD9NB, CHDH, CHEK1, CHEK2, CHERP, CHFR, CHGA, CHGB, CHI3L1, CHI3L2, CHIA, CHIC1, CHIC2, CHID1, CHILL1, CHIT1, CHKA, CHKB, CHKB-CPT1B,
CHKB-DT, CHL1, CHLSN, CHM, CHML, CHMP1A, CHMP1B, CHMP1B2P, CHMP2A, CHMP2B, CHMP3, CHMP4A, CHMP4B, CHMP4C, CHMP5, CHMP6, CHMP7, CHN1, CHN2, CHODL, CHORDC1, CHP1, CHPF, CHPF2, CHPT1,
CHRAC1, CHRD, CHRDL1, CHRDL2, CHRM1, CHRM1-AS1, CHRM2, CHRM3, CHRM3-AS2, CHRM4, CHRM5, CHRNA1, CHRNA2, CHRNA3, CHRNA4, CHRNA5, CHRNA6, CHRNA7, CHRNA9, CHRNB1, CHRNB2, CHRNB4, CHRND, CHRNE, CHRNG,
CHROMR, CHST1, CHST10, CHST11, CHST12, CHST13, CHST14, CHST15, CHST2, CHST3, CHST4, CHST6, CHST7, CHST8, CHST9, CHSY1, CHSY3, CHTF18, CHTF8, CHTOP, CHUK, CHURC1, CHURC1-FNTB, CIAO1, CIAO2A,
CIAO2AP1, CIAO2B, CIAO3, CIAPIN1, CIART, CIB1, CIB2, CIB3, CIB4, CIBAR1, CIBAR1-DT, CIBAR1P2, CIBAR2, CIC, CIDEA, CIDEB, CIDEC, CIDECP1, CIITA, CILK1, CILP, CILP2, CIMAP1B, CIMAP1C, CIMAP1D,
CIMAP3, CIMIP1, CIMIP2B, CIMIP2C, CIMIP4, CIMIP5, CIMIP6, CIMIP7, CINP, CIP2A, CIPC, CIR1P3, CIRBP, CIRBP-AS1, CIROP, CIROZ, CIRSR, CISD1, CISD2, CISD3, CISH, CISTR, CIT, CITED1, CITED2,
CITED4, CIZ1, CKAP2, CKAP2-DT, CKAP2L, CKAP4, CKAP5, CKB, CKLF, CKLF-CMTM1, CKM, CKMT2-AS1, CKS1B, CKS2, CLASP1, CLASP2, CLASRP, CLBA1, CLC, CLCA1, CLCA4, CLCC1, CLCF1, CLCN1, CLCN2,
CLCN3, CLCN3P1, CLCN4, CLCN5, CLCN6, CLCN7, CLCNKA, CLCNKB, CLDN1, CLDN10, CLDN10-AS1, CLDN11, CLDN12, CLDN14, CLDN14-AS1, CLDN15, CLDN16, CLDN2, CLDN22, CLDN23, CLDN24, CLDN3, CLDN4, CLDN5, CLDN6,
CLDN7, CLDN8, CLDN9, CLDND1, CLDND1-AS1, CLDND2, CLEC10A, CLEC11A, CLEC12A, CLEC12B, CLEC16A, CLEC17A, CLEC18B, CLEC19A, CLEC1A, CLEC2A, CLEC2B, CLEC2D, CLEC2L, CLEC3B, CLEC4A, CLEC4C, CLEC4D, CLEC4E, CLEC4G,
CLEC4OP, CLEC6A, CLEC7A, CLEC9A, CLECL1P, CLGN, CLHC1, CLIC1, CLIC2, CLIC3, CLIC4, CLIC5, CLINT1, CLIP1, CLIP2, CLIP3, CLIP4, CLK1, CLK2, CLK3, CLK4, CLMAT3, CLMB, CLMN, CLMP,
CLN3, CLN5, CLN6, CLN8, CLN8-AS1, CLNK, CLNS1A, CLOCK, CLP1, CLPB, CLPP, CLPS, CLPSL1, CLPSL2, CLPTM1, CLPTM1L, CLPX, CLRN1, CLSPN, CLSTN1, CLSTN2, CLSTN3, CLTA, CLTB, CLTC,
CLTCL1, CLTRN, CLU, CLUH, CLUHP3, CLUL1, CLVS1, CLVS2, CLXN, CLYBL, CLYBL-AS2, CMAHP, CMARR, CMAS, CMBL, CMC1, CMC2, CMC4, CMIP, CMKLR1, CMKLR2, CMPK1, CMPK1P2, CMPK2, CMTM3,
CMTM4, CMTM5, CMTM6, CMTM7, CMTM8, CMTR1, CMTR2, CMYA5, CNBD2, CNBP, CNDP1, CNDP2, CNEP1R1, CNGA1, CNGA3, CNGA4, CNGB1, CNIH1, CNIH2, CNIH3, CNIH3-AS2, CNIH4, CNKSR1, CNKSR2, CNKSR3,
CNN1, CNN2, CNN2P6, CNN3, CNNM1, CNNM2, CNNM3, CNNM4, CNOT1, CNOT10, CNOT11, CNOT12, CNOT2, CNOT3, CNOT4, CNOT6, CNOT6L, CNOT7, CNOT8, CNOT9, CNP, CNPPD1, CNPY1, CNPY2, CNPY3,
CNPY4, CNR1, CNR2, CNRIP1, CNST, CNTD1, CNTF, CNTFR, CNTFR-AS1, CNTLN, CNTN1, CNTN2, CNTN3, CNTN4, CNTN5, CNTN6, CNTNAP1, CNTNAP2, CNTNAP3, CNTNAP3B, CNTNAP3C, CNTNAP4, CNTNAP5, CNTNAP5-DT, CNTRL,
CNTROB, COA1, COA3, COA4, COA5, COA6, COA6-AS1, COA7, COA8, COASY, COBL, COBLL1, COCH, COG1, COG2, COG3, COG4, COG5, COG6, COG7, COG8, COIL, COL11A1, COL11A2, COL11A2P1,
COL12A1, COL13A1, COL14A1, COL15A1, COL16A1, COL17A1, COL18A1, COL18A1-AS2, COL19A1, COL1A1, COL1A2, COL20A1, COL21A1, COL22A1, COL23A1, COL24A1, COL25A1, COL25A1-DT, COL26A1, COL27A1, COL28A1, COL2A1, COL3A1, COL4A1, COL4A2,
COL4A2-AS1, COL4A3, COL4A4, COL4A5, COL4A6, COL5A1, COL5A2, COL5A3, COL6A1, COL6A2, COL6A3, COL6A4P1, COL6A5, COL7A1, COL8A1, COL8A2, COL9A1, COL9A2, COL9A3, COLCA1, COLEC11, COLEC12, COLGALT1, COLGALT2, COLQ,
COMMD1, COMMD10, COMMD2, COMMD3, COMMD3-BMI1, COMMD4, COMMD5, COMMD5P1, COMMD6, COMMD6P1, COMMD7, COMMD8, COMMD9, COMP, COMT, COMTD1, COP1, COPA, COPB1, COPB2, COPB2-DT, COPE, COPG1, COPG2, COPRS,
COPS2, COPS3, COPS4, COPS5, COPS6, COPS7A, COPS7B, COPS8, COPS8-DT, COPS9, COPZ1, COPZ2, COQ10A, COQ10B, COQ2, COQ3, COQ4, COQ5, COQ6, COQ7, COQ7-DT, COQ8A, COQ8B, COQ9, CORIN,
CORIN-AS1, CORO1A, CORO1B, CORO1C, CORO2A, CORO2B, CORO6, CORO7, CORO7-PAM16, COSMOC, COTL1, COX10, COX10-DT, COX11, COX14, COX15, COX16, COX17, COX18, COX19, COX20, COX4I1, COX4I1P2, COX5A, COX5B,
COX5BP2, COX6A1, COX6B1, COX6B1P6, COX6B2, COX6C, COX6CP14, COX6CP15, COX6CP5, COX6CP7, COX7A1, COX7A2, COX7A2L, COX7B, COX7B2, COX7C, COX8A, COX8CP1, COXFA4, COXFA4L2, COXFA4L3, CP, CPA1, CPA2, CPA3,
CPA4, CPA5, CPA6, CPAMD8, CPAP, CPB1, CPB2, CPB2-AS1, CPD, CPE, CPEB1, CPEB1-AS1, CPEB2, CPEB2-DT, CPEB3, CPEB4, CPED1, CPLANE1, CPLANE2, CPLX1, CPLX2, CPLX3, CPM, CPN1, CPN2,
CPNE1, CPNE2, CPNE3, CPNE4, CPNE5, CPNE7, CPNE8, CPNE9, CPOX, CPPED1, CPQ, CPS1, CPS1-IT1, CPSF1, CPSF1P1, CPSF2, CPSF3, CPSF4, CPSF4L, CPSF6, CPSF7, CPT1A, CPT1B, CPT1C, CPT2,
CPTP, CPVL, CPVL-AS2, CPXCR1, CPXM1, CPZ, CR1, CR1L, CR2, CR559946.1, CR936218.1, CR936218.2, CRABP1, CRABP2, CRACD, CRACDL, CRACR2A, CRACR2B, CRADD, CRADD-AS1, CRAMP1, CRAT, CRAT37, CRB1, CRB2,
CRB3, CRBN, CRCP, CREB1, CREB3, CREB3L1, CREB3L2, CREB3L2-AS1, CREB3L3, CREB3L4, CREB5, CREBBP, CREBL2, CREBRF, CREBZF, CREG1, CREG2, CRELD1, CRELD2, CREM, CRHBP, CRHR1, CRHR2, CRIM1, CRIM1-DT,
CRIP1, CRIP2, CRIP3, CRIPT, CRIPTO, CRIPTO3, CRISP1, CRISP3, CRISPLD1, CRISPLD2, CRK, CRKL, CRLF1, CRLF2, CRLF3, CRLS1, CRMP1, CRNKL1, CROCC, CROCC2, CROCCP2, CROCCP3, CROT, CRPPA, CRPPA-AS1,
CRTAC1, CRTAM, CRTAP, CRTC1, CRTC2, CRTC3, CRTC3-AS1, CRX, CRY1, CRY2, CRYAB, CRYBA1, CRYBA2, CRYBB1, CRYBB2, CRYBB2P1, CRYBG1, CRYBG2, CRYBG3, CRYGB, CRYGC, CRYGEP, CRYGN, CRYGS, CRYL1,
CRYM, CRYZ, CRYZL1, CRYZL2P, CRYZL2P-SEC16B, CS, CSAD, CSAG4, CSDC2, CSDE1, CSE1L, CSE1L-DT, CSF1, CSF1R, CSF2, CSF2RA, CSF2RB, CSF3, CSF3R, CSGALNACT1, CSGALNACT1-AS1, CSGALNACT2, CSGALNACT2-DT, CSH1, CSH2,
CSHL1, CSK, CSKMT, CSMD1, CSMD2, CSMD2-AS1, CSMD3, CSNK1A1, CSNK1A1L, CSNK1D, CSNK1E, CSNK1G1, CSNK1G2, CSNK1G2-AS1, CSNK1G3, CSNK2A1, CSNK2A2, CSNK2A3, CSNK2B, CSPG4, CSPG5, CSPP1, CSRNP1, CSRNP2, CSRNP3,
CSRP1, CSRP1-AS1, CSRP2, CSRP3, CST11, CST13P, CST2, CST3, CST4, CST5, CST6, CST7, CST9, CST9LP2, CSTA, CSTB, CSTBP1, CSTF1, CSTF2, CSTF2T, CSTF3, CSTF3-DT, CSTP2, CSTPP1, CT45A1,
CT45A10, CT45A11P, CT62, CT66, CT69, CT70, CT75, CTB-1I21.1, CTB-30L5.1, CTBP1, CTBP1-AS, CTBP1-DT, CTBP2, CTBS, CTC1, CTCF, CTCFL, CTDNEP1, CTDP1, CTDP1-DT, CTDSP1, CTDSP2, CTDSPL, CTDSPL2, CTF1,
CTH, CTHRC1, CTHRC1P1, CTIF, CTNNA1, CTNNA1-AS1, CTNNA2, CTNNA3, CTNNAL1, CTNNB1, CTNNBIP1, CTNNBL1, CTNND1, CTNND2, CTNS, CTPS1, CTPS2, CTR9, CTRB2, CTRL, CTSA, CTSB, CTSC, CTSD, CTSE,
CTSF, CTSG, CTSH, CTSK, CTSL, CTSO, CTSS, CTSV, CTSW, CTSZ, CTTN, CTTNBP2, CTTNBP2NL, CTU1, CTU2, CTXN1, CTXN2, CTXN3, CTXND1, CTXND2, CU104787.1, CUBN, CUEDC1, CUEDC2, CUL1,
CUL2, CUL3, CUL4A, CUL4B, CUL5, CUL7, CUL9, CUTA, CUTALP, CUTC, CUX1, CUX2, CUZD1, CWC15, CWC22, CWC25, CWC27, CWF19L1, CWF19L2, CWH43, CX3CL1, CX3CR1, CXADR, CXCL1, CXCL10,
CXCL11, CXCL12, CXCL13, CXCL14, CXCL16, CXCL17, CXCL2, CXCL3, CXCL6, CXCL8, CXCR1, CXCR2, CXCR3, CXCR4, CXCR6, CXorf38, CXorf58, CXorf65, CXorf66, CXXC1, CXXC1P1, CXXC4, CXXC4-AS1, CXXC5, CXXC5-AS1,
CYB561, CYB561A3, CYB561D1, CYB561D2, CYB5A, CYB5B, CYB5D1, CYB5D2, CYB5R1, CYB5R2, CYB5R3, CYB5R4, CYB5R5, CYBA, CYBB, CYBC1, CYBRD1, CYC1, CYCS, CYCSP23, CYCSP55, CYFIP1, CYFIP2, CYGB, CYLD,
CYLD-AS1, CYMP, CYMP-AS1, CYP11A1, CYP17A1, CYP17A1-AS1, CYP19A1, CYP1A1, CYP1B1, CYP1B1-AS1, CYP1D1P, CYP20A1, CYP21A1P, CYP24A1, CYP26A1, CYP26B1, CYP26C1, CYP27A1, CYP27B1, CYP27C1, CYP2A6, CYP2A7, CYP2AB1P, CYP2B6, CYP2B7P,
CYP2C23P, CYP2C61P, CYP2C8, CYP2D6, CYP2E1, CYP2J2, CYP2R1, CYP2S1, CYP2T1P, CYP2U1, CYP2U1-AS1, CYP2W1, CYP39A1, CYP3A43, CYP3A5, CYP3A51P, CYP3A7, CYP3A7-CYP3A51P, CYP46A1, CYP4A11, CYP4A27P, CYP4A44P, CYP4B1, CYP4F11, CYP4F12,
CYP4F22, CYP4F26P, CYP4F3, CYP4F36P, CYP4F8, CYP4V2, CYP4Z2P, CYP51A1, CYP51A1-AS1, CYP7A1, CYP7B1, CYREN, CYRIA, CYRIB, CYS1, CYSLTR1, CYSLTR2, CYSRT1, CYSTM1, CYTH1, CYTH2, CYTH3, CYTH4, CYTIP, CYTL1,
CYTOR, CYYR1, CYYR1-AS1, CZIB, CZIB-DT, D21S2088E, D2HGDH, DAAM1, DAAM2, DAAM2-AS1, DAB1, DAB1-AS1, DAB2, DAB2IP, DACH1, DACH2, DACT1, DACT2, DACT3, DACT3-AS1, DAD1, DAG1, DAGLA, DAGLB, DALRD3,
DANCR, DAND5, DANT2, DAO, DAOA, DAP, DAP-DT, DAP3, DAPK1, DAPK2, DAPK3, DAPL1, DAPP1, DARS1, DARS1-AS1, DARS2, DAW1, DAXX, DAZAP1, DAZAP2, DAZL, DBF4, DBF4B, DBH, DBH-AS1,
DBI, DBIL5P, DBN1, DBNDD1, DBNDD2, DBNL, DBP, DBR1, DBT, DBX1, DBX2, DCAF1, DCAF10, DCAF11, DCAF12, DCAF12L2, DCAF13, DCAF15, DCAF16, DCAF17, DCAF4, DCAF5, DCAF6, DCAF7, DCAF8,
DCAF8-DT, DCAF8L2, DCAKD, DCANP1, DCBLD1, DCBLD2, DCC, DCDC1, DCDC2, DCDC2B, DCDC2C, DCHS2, DCK, DCLK1, DCLK2, DCLK3, DCLRE1A, DCLRE1B, DCLRE1C, DCN, DCP1A, DCP1B, DCP2, DCPH1, DCPS,
DCST2, DCSTAMP, DCTD, DCTN1, DCTN1-AS1, DCTN2, DCTN3, DCTN4, DCTN5, DCTN6, DCTN6-DT, DCTPP1, DCUN1D1, DCUN1D2, DCUN1D3, DCUN1D4, DCUN1D5, DCX, DCXR, DCXR-DT, DDA1, DDAH1, DDAH2, DDB1, DDB2,
DDC, DDC-AS1, DDERMMAL, DDHD1, DDHD1-DT, DDHD2, DDI2, DDIAS, DDIT3, DDIT4, DDIT4-AS1, DDIT4L, DDIT4L-AS1, DDN, DDN-AS1, DDO, DDOST, DDR1, DDR2, DDRGK1, DDTP1, DDX1, DDX10, DDX10P1, DDX11,
DDX11-AS1, DDX11L10, DDX11L17, DDX11L2, DDX11L5, DDX12B, DDX17, DDX18, DDX18P3, DDX19A, DDX19A-DT, DDX19B, DDX20, DDX20P1, DDX21, DDX23, DDX24, DDX25, DDX27, DDX28, DDX31, DDX39A, DDX39B, DDX39B-AS1, DDX39BP2,
DDX3P2, DDX3X, DDX3Y, DDX4, DDX41, DDX42, DDX43, DDX43P3, DDX46, DDX47, DDX49, DDX5, DDX50, DDX51, DDX52, DDX54, DDX55, DDX56, DDX59, DDX59-AS1, DDX5P1, DDX6, DDX60, DDX60L, DEAF1,
DECR1, DECR2, DEDD, DEDD2, DEF6, DEF8, DEFA6, DEFB1, DEFB118, DEFB121, DEFB123, DEFB124, DEFB130C, DEFB130D, DEFB132, DEFB134, DEFB135, DEGS1, DEGS2, DEK, DELE1, DELEC1, DEMA1, DENND10, DENND11,
DENND1A, DENND1B, DENND1C, DENND2A, DENND2B, DENND2C, DENND2D, DENND3, DENND3-AS1, DENND4A, DENND4B, DENND4C, DENND5A, DENND5B, DENND5B-AS1, DENND6A, DENND6A-DT, DENND6B, DENR, DEPDC1, DEPDC1-AS1, DEPDC1B, DEPDC4, DEPDC5, DEPDC7,
DEPP1, DEPTOR, DERA, DERL1, DERL2, DERL3, DES, DESI1, DESI2, DET1, DEUP1, DEXI, DFFA, DFFB, DGAT1, DGAT2, DGAT2-DT, DGAT2L6, DGAT2L7P, DGCR2, DGCR5-1, DGCR6, DGCR6L, DGCR8, DGKA,
DGKB, DGKD, DGKE, DGKG, DGKH, DGKI, DGKK, DGKQ, DGKZ, DGLUCY, DGUOK, DGUOK-AS1, DHCR24, DHCR7, DHCR7-DT, DHDDS, DHDH, DHFR, DHFR2, DHH, DHH-AS1, DHODH, DHPS, DHRS1, DHRS11,
DHRS12, DHRS13, DHRS2, DHRS3, DHRS4, DHRS4-AS1, DHRS4L1, DHRS4L2, DHRS7, DHRS7B, DHRS7C, DHRS9, DHTKD1, DHX15, DHX16, DHX29, DHX30, DHX32, DHX33, DHX34, DHX35, DHX36, DHX37, DHX38, DHX40,
DHX57, DHX58, DHX8, DHX9, DIABLO, DIAPH1, DIAPH1-AS1, DIAPH2, DIAPH2-AS1, DIAPH3, DIAPH3-AS1, DICER1, DICER1-AS1, DIDO1, DIMT1, DIMT1P1, DIO1, DIO2, DIO3, DIO3OS, DIP2A, DIP2B, DIP2C, DIP2C-AS1, DIP2C-AS2,
DIPK1A, DIPK1B, DIPK1C, DIPK2A, DIRAS1, DIRAS2, DIRAS3, DIRC3, DIS3, DIS3L, DIS3L-AS1, DIS3L2, DISC1, DISP1, DISP2, DISP3, DIXDC1, DKC1, DKFZP434A062, DKK1, DKK2, DKK2-AS2, DKK3, DKK4, DKKL1,
DLAT, DLC1, DLD, DLEC1, DLEU1-AS1, DLEU2, DLEU7-AS1, DLG1, DLG1-AS1, DLG2, DLG3, DLG4, DLG5, DLGAP1, DLGAP1-AS3, DLGAP1-AS5, DLGAP1-AS6, DLGAP2, DLGAP2-AS1, DLGAP3, DLGAP4, DLGAP4-AS1, DLGAP5, DLK1, DLK2,
DLL1, DLL3, DLL4, DLST, DLX1, DLX2, DLX2-DT, DLX3, DLX4, DLX5, DLX6, DMAC1, DMAC2, DMAC2L, DMAP1, DMBT1L1, DMBX1, DMC1, DMD, DMGDH, DMKN, DMP1-AS1, DMPK, DMRT1, DMRT2,
DMRT3, DMRTA1, DMRTA2, DMRTC2, DMTF1, DMTF1-AS1, DMTN, DMWD, DMXL1, DMXL2, DNA2, DNAAF1, DNAAF10, DNAAF11, DNAAF19, DNAAF2, DNAAF3, DNAAF3-AS1, DNAAF4, DNAAF4-CCPG1, DNAAF5, DNAAF6, DNAAF8, DNAAF9, DNAH1,
DNAH10, DNAH11, DNAH12, DNAH14, DNAH17, DNAH2, DNAH3, DNAH5, DNAH5-AS1, DNAH6, DNAH7, DNAH8, DNAH9, DNAI1, DNAI2, DNAI3, DNAI4, DNAI7, DNAJA1, DNAJA2, DNAJA2-DT, DNAJA3, DNAJA4, DNAJA4-DT, DNAJB1,
DNAJB11, DNAJB12, DNAJB13, DNAJB14, DNAJB2, DNAJB4, DNAJB5, DNAJB5-DT, DNAJB5P1, DNAJB6, DNAJB6P8, DNAJB7, DNAJB8, DNAJB9, DNAJC1, DNAJC10, DNAJC11, DNAJC12, DNAJC13, DNAJC14, DNAJC16, DNAJC17, DNAJC18, DNAJC19, DNAJC2,
DNAJC21, DNAJC22, DNAJC24, DNAJC25, DNAJC25-GNG10, DNAJC27, DNAJC27-AS1, DNAJC28, DNAJC3, DNAJC3-DT, DNAJC30, DNAJC4, DNAJC5, DNAJC5B, DNAJC6, DNAJC7, DNAJC8, DNAJC9, DNAJC9-AS1, DNAL1, DNAL4, DNALI1, DNASE1, DNASE1L1, DNASE1L2,
DNASE1L3, DNASE2, DNASE2B, DNER, DNHD1, DNLZ, DNM1, DNM1L, DNM1P46, DNM2, DNM3, DNMBP, DNMBP-AS1, DNMT1, DNMT3A, DNMT3B, DNPEP, DNPEP-AS1, DNPH1, DNTTIP1, DNTTIP2, DOC2A, DOC2B, DOCK1, DOCK10,
DOCK11, DOCK11P1, DOCK2, DOCK3, DOCK4, DOCK5, DOCK6, DOCK7, DOCK7-DT, DOCK8, DOCK8-AS1, DOCK9, DOHH, DOK1, DOK2, DOK3, DOK4, DOK5, DOK6, DOK7, DOLK, DOLPP1, DONSON, DOP1A, DOP1B,
DORIP1, DOT1L, DPAGT1, DPCD, DPEP1, DPEP2, DPEP2NB, DPEP3, DPF1, DPF2, DPF3, DPH1, DPH2, DPH3, DPH3P2, DPH5, DPH5-DT, DPH6, DPH6-DT, DPH7, DPM1, DPM2, DPM3, DPP10, DPP10-AS1,
DPP3, DPP4, DPP6, DPP7, DPP8, DPP9, DPP9-AS1, DPPA2, DPPA4, DPPA4P2, DPRXP3, DPT, DPY19L1, DPY19L2, DPY19L2P1, DPY19L2P2, DPY19L2P3, DPY19L2P4, DPY19L3, DPY19L3-DT, DPY19L4, DPY30, DPYD, DPYD-AS2, DPYS,
DPYSL2, DPYSL3, DPYSL4, DPYSL5, DQX1, DR1, DRAM1, DRAM1-AS1, DRAM2, DRAP1, DRAXIN, DRC1, DRC10, DRC11, DRC11L, DRC12, DRC2, DRC3, DRC4, DRC5, DRC7, DRC8, DRC9, DRD1, DRD2

Factor: SMARCA4 (SWI/SNF related BAF chromatin remodeling complex subunit ATPase 4)
